BoneMarrow_Maisel10_105genes
Homo sapiens, GeneSigDB

Table 1. Genes primarily expressed in hMSC( human mesenchymal stem cells)  hmNSC(human marrow-derived neural stem cell-like cells)  and/or aNSC. Data from Maisel and co-workers for comparison with primary adult human NPCs [32]. Number of plus signs reflects the relative transcriptional activity in quartiles per gene. No plus signs indicate absent or low expression within the first quartile and three plus signs denote very strong expression within the fourth quartile (see Materials & Methods for details)

Tissue: Bone Marrow
Study organism: Human
Platform: affy_U133A
Source paper: PMID 20599952, Table11

Genes (105):
- ABAT (4-aminobutyrate aminotransferase)
- ACAN (aggrecan)
- AMIGO2 (adhesion molecule with Ig like domain 2)
- APOD (apolipoprotein D)
- AREG (amphiregulin)
- ATP1B1 (ATPase Na+/K+ transporting subunit beta 1)
- BAALC (BAALC binder of MAP3K1 and KLF4)
- BDKRB2 (bradykinin receptor B2)
- BMP2 (bone morphogenetic protein 2)
- CCL20 (C-C motif chemokine ligand 20)
- CCN2 (cellular communication network factor 2)
- CCNB2 (cyclin B2)
- CCND2 (cyclin D2)
- CDC42EP3 (CDC42 effector protein 3)
- CDCP1 (CUB domain containing protein 1)
- CDH11 (cadherin 11)
- CDKN3 (cyclin dependent kinase inhibitor 3)
- CEMIP (cell migration inducing hyaluronidase 1)
- CLU (clusterin)
- COL1A1 (collagen type I alpha 1 chain)
- COL1A2 (collagen type I alpha 2 chain)
- COL3A1 (collagen type III alpha 1 chain)
- COL5A1 (collagen type V alpha 1 chain)
- COL5A2 (collagen type V alpha 2 chain)
- CXCL1 (C-X-C motif chemokine ligand 1)
- CXCL12 (C-X-C motif chemokine ligand 12)
- CXCL2 (C-X-C motif chemokine ligand 2)
- CXCL3 (C-X-C motif chemokine ligand 3)
- CXCL5 (C-X-C motif chemokine ligand 5)
- CXCL6 (C-X-C motif chemokine ligand 6)
- CXCL8 (C-X-C motif chemokine ligand 8)
- DCN (decorin)
- EDNRA (endothelin receptor type A)
- EFHD1 (EF-hand domain family member D1)
- ELN (elastin)
- EREG (epiregulin)
- FEZ1 (fasciculation and elongation protein zeta 1)
- FGFR2 (fibroblast growth factor receptor 2)
- FST (follistatin)
- GAP43 (growth associated protein 43)
- GFPT2 (glutamine--fructose-6-phosphate transaminase 2)
- GPM6B (glycoprotein M6B)
- GPNMB (glycoprotein nmb)
- GPR17 (G protein-coupled receptor 17)
- GPR37 (G protein-coupled receptor 37)
- HGF (hepatocyte growth factor)
- ID3 (inhibitor of DNA binding 3)
- ID4 (inhibitor of DNA binding 4)
- IGF2 (insulin like growth factor 2)
- INHBA (inhibin subunit beta A)
- ITGBL1 (integrin subunit beta like 1)
- ITM2A (integral membrane protein 2A)
- JAG1 (jagged canonical Notch ligand 1)
- KIF20A (kinesin family member 20A)
- KLK6 (kallikrein related peptidase 6)
- KRT7 (keratin 7)
- LAMA2 (laminin subunit alpha 2)
- MAG (myelin associated glycoprotein)
- MBP (myelin basic protein)
- MFAP5 (microfibril associated protein 5)
- MME (membrane metalloendopeptidase)
- MOBP (myelin associated oligodendrocyte basic protein)
- MOG (myelin oligodendrocyte glycoprotein)
- NES (nestin)
- NETO2 (neuropilin and tolloid like 2)
- NGFR (nerve growth factor receptor)
- NKX2-2 (NK2 homeobox 2)
- NUSAP1 (nucleolar and spindle associated protein 1)
- PCDH9 (protocadherin 9)
- PCSK1 (proprotein convertase subtilisin/kexin type 1)
- PDGFRA (platelet derived growth factor receptor alpha)
- PIEZO2 (piezo type mechanosensitive ion channel component 2)
- PLP1 (proteolipid protein 1)
- PRC1 (protein regulator of cytokinesis 1)
- PROM1 (prominin 1)
- PRSS23 (serine protease 23)
- PTCH1 (patched 1)
- PTGDS (prostaglandin D2 synthase)
- PTGS1 (prostaglandin-endoperoxide synthase 1)
- PTX3 (pentraxin 3)
- RGS2 (regulator of G protein signaling 2)
- RRM2 (ribonucleotide reductase regulatory subunit M2)
- S100B (S100 calcium binding protein B)
- SCG5 (secretogranin V)
- SEPTIN4 (septin 4)
- SHH (sonic hedgehog signaling molecule)
- SLC1A4 (solute carrier family 1 member 4)
- SOD2 (superoxide dismutase 2)
- SPON1 (spondin 1)
- SPP1 (secreted phosphoprotein 1)
- STMN2 (stathmin 2)
- SULF1 (sulfatase 1)
- TAC1 (tachykinin precursor 1)
- TAGLN (transgelin)
- TF (transferrin)
- THBS1 (thrombospondin 1)
- TMEM158 (transmembrane protein 158)
- TNFAIP6 (TNF alpha induced protein 6)
- TNFRSF21 (TNF receptor superfamily member 21)
- TPM1 (tropomyosin 1)
- TPM2 (tropomyosin 2)
- TREM1 (triggering receptor expressed on myeloid cells 1)
- TUBB4A (tubulin beta 4A class IVa)
- VEGFA (vascular endothelial growth factor A)
- WNT5A (Wnt family member 5A)
